Hypocholesterolemia
Homo sapiens, Harmonizome dataset DisGeNET Gene-Disease Associations

An decreased concentration of cholesterol in the blood. (Human Phenotype Ontology, HP_0003146)

Link: https://www.disgenet.org/browser/0/1/0/C0151718
Set type: disease
Association: gene-disease associations curated from genetic association studies
Measurement: genetic association by data aggregation from genome-wide association and other genetic association studies

Genes (111):
- ABCA1 (ATP binding cassette subfamily A member 1)
- ABCB1 (ATP binding cassette subfamily B member 1)
- ACP3 (acid phosphatase 3)
- ACTB (actin beta)
- ADAM10 (ADAM metallopeptidase domain 10)
- AGT (angiotensinogen)
- AGTR1 (angiotensin II receptor type 1)
- AHSA1 (activator of HSP90 ATPase activity 1)
- AIMP2 (aminoacyl tRNA synthetase complex interacting multifunctional protein 2)
- AKT1 (AKT serine/threonine kinase 1)
- ANGPTL3 (angiopoietin like 3)
- ANTXR2 (ANTXR cell adhesion molecule 2)
- ANXA6 (annexin A6)
- APOA4 (apolipoprotein A4)
- APOB (apolipoprotein B)
- APP (amyloid beta precursor protein)
- APRT (adenine phosphoribosyltransferase)
- AQP2 (aquaporin 2)
- AQP4 (aquaporin 4)
- BACE1 (beta-secretase 1)
- BRAF (B-Raf proto-oncogene, serine/threonine kinase)
- CASP1 (caspase 1)
- CAT (catalase)
- CAV1 (caveolin 1)
- CAV2 (caveolin 2)
- CCT5 (chaperonin containing TCP1 subunit 5)
- CD44 (CD44 molecule (IN blood group))
- CDC42 (cell division cycle 42)
- CFAP97 (cilia and flagella associated protein 97)
- CNBP (CCHC-type zinc finger nucleic acid binding protein)
- CP (ceruloplasmin)
- CRK (CRK proto-oncogene, adaptor protein)
- CXCL10 (C-X-C motif chemokine ligand 10)
- CXCL8 (C-X-C motif chemokine ligand 8)
- CXCR4 (C-X-C motif chemokine receptor 4)
- CYBA (cytochrome b-245 alpha chain)
- CYBB (cytochrome b-245 beta chain)
- DHCR7 (7-dehydrocholesterol reductase)
- DSC2 (desmocollin 2)
- EFNB2 (ephrin B2)
- EGF (epidermal growth factor)
- ERN1 (endoplasmic reticulum to nucleus signaling 1)
- F3 (coagulation factor III, tissue factor)
- FASN (fatty acid synthase)
- FDFT1 (farnesyl-diphosphate farnesyltransferase 1)
- FLCN (folliculin)
- GRAP2 (GRB2 related adaptor protein 2)
- HMGCR (3-hydroxy-3-methylglutaryl-CoA reductase)
- HSD11B1 (hydroxysteroid 11-beta dehydrogenase 1)
- HSD3B7 (hydroxy-delta-5-steroid dehydrogenase, 3 beta- and steroid delta-isomerase 7)
- HTR3A (5-hydroxytryptamine receptor 3A)
- IL6 (interleukin 6)
- ITIH4 (inter-alpha-trypsin inhibitor heavy chain 4)
- KCNK3 (potassium two pore domain channel subfamily K member 3)
- LCAT (lecithin-cholesterol acyltransferase)
- LDLR (low density lipoprotein receptor)
- MAP3K5 (mitogen-activated protein kinase kinase kinase 5)
- MAPK1 (mitogen-activated protein kinase 1)
- MAPK14 (mitogen-activated protein kinase 14)
- MAPK3 (mitogen-activated protein kinase 3)
- MAPK8 (mitogen-activated protein kinase 8)
- MFAP1 (microfibril associated protein 1)
- MSMO1 (methylsterol monooxygenase 1)
- MTTP (microsomal triglyceride transfer protein)
- MUC5AC (mucin 5AC, oligomeric mucus/gel-forming)
- MVD (mevalonate diphosphate decarboxylase)
- NGLY1 (N-glycanase 1)
- NLRP3 (NLR family pyrin domain containing 3)
- NOS3 (nitric oxide synthase 3)
- NPC1L1 (NPC1 like intracellular cholesterol transporter 1)
- OSBP (oxysterol binding protein)
- P2RX7 (purinergic receptor P2X 7)
- PCSK9 (proprotein convertase subtilisin/kexin type 9)
- PEX12 (peroxisomal biogenesis factor 12)
- PIK3CA (phosphatidylinositol-4,5-bisphosphate 3-kinase catalytic subunit alpha)
- PIK3CB (phosphatidylinositol-4,5-bisphosphate 3-kinase catalytic subunit beta)
- PIK3CD (phosphatidylinositol-4,5-bisphosphate 3-kinase catalytic subunit delta)
- PIK3CG (phosphatidylinositol-4,5-bisphosphate 3-kinase catalytic subunit gamma)
- PMM2 (phosphomannomutase 2)
- POLDIP2 (DNA polymerase delta interacting protein 2)
- PRDM16 (PR/SET domain 16)
- PRKCA (protein kinase C alpha)
- PRKCB (protein kinase C beta)
- PRRT2 (proline rich transmembrane protein 2)
- PTK2 (protein tyrosine kinase 2)
- RGS2 (regulator of G protein signaling 2)
- RHO (rhodopsin)
- RNF19A (ring finger protein 19A, RBR E3 ubiquitin protein ligase)
- ROS1 (ROS proto-oncogene 1, receptor tyrosine kinase)
- RXFP3 (relaxin family peptide receptor 3)
- SACM1L (SAC1 like phosphatidylinositide phosphatase)
- SAR1B (secretion associated Ras related GTPase 1B)
- SERPINI1 (serpin family I member 1)
- SLC2A4 (solute carrier family 2 member 4)
- SLC6A3 (solute carrier family 6 member 3)
- SOD1 (superoxide dismutase 1)
- SREBF1 (sterol regulatory element binding transcription factor 1)
- SREBF2 (sterol regulatory element binding transcription factor 2)
- TAS2R14 (taste 2 receptor member 14)
- TBC1D9 (TBC1 domain family member 9)
- TM4SF5 (transmembrane 4 L six family member 5)
- TNF (tumor necrosis factor)
- TRPA1 (transient receptor potential cation channel subfamily A member 1)
- TRPV1 (transient receptor potential cation channel subfamily V member 1)
- TRPV6 (transient receptor potential cation channel subfamily V member 6)
- UBE3B (ubiquitin protein ligase E3B)
- UCP1 (uncoupling protein 1)
- UCP3 (uncoupling protein 3)
- VEGFA (vascular endothelial growth factor A)
- XBP1 (X-box binding protein 1)
- XPR1 (xenotropic and polytropic retrovirus receptor 1)
